# Interstitial macrophage, Lung

Organism: Homo sapiens
Source: CellMarker 2.0
Tissue: Lung
Condition: normal

Marker genes (5):
- CCL4 (C-C motif chemokine ligand 4): experiment (PMID 33382972)
- CXCL10 (C-X-C motif chemokine ligand 10): experiment (PMID 33382972)
- CXCL11 (C-X-C motif chemokine ligand 11): experiment (PMID 33382972)
- ISG15 (ISG15 ubiquitin like modifier): experiment (PMID 33382972)
- ISG20 (interferon stimulated exonuclease gene 20): experiment (PMID 33382972)

Papers: Distinct developmental pathways from blood monocytes generate human lung macrophage diversity. Immunity 2021 (PMID 33382972)
